regulation of protein targeting to membrane (GO:0090313)
Mus musculus, miEAA, GO Annotations indirect mature

microRNAs (4):
mmu-miR-149-5p mmu-miR-26a-5p mmu-miR-340-5p mmu-miR-9-5p
